Organism: Homo sapiens
Source: miEAA, NPInter mature

microRNAs (7):
hsa-miR-187-3p, hsa-miR-200b-5p, hsa-miR-200c-3p, hsa-miR-369-3p, hsa-miR-374c-5p, hsa-miR-429, hsa-miR-655-3p

microRNA set: FAM173A
